# X-linked dystonia-parkinsonism

Organism: Rattus norvegicus
Source: Rat Genome Database disease ontology annotations
Evidence codes: ISO sequence orthology

A focal dystonia that is characterized by parkinsonism that is frequently accompanied by focal dystonia and progresses to generalized dystonia that has material basis in X-linked recessive inheritance of SVA retrotransposon insertion in the intron of the TATA-box binding protein associated factor 1 gene (TAF1) on chromosome Xq13.1.

Genes annotated directly (1):
- Taf1 (TATA-box binding protein associated factor 1): ISO from CTD; ISO from OMIM; ISO from ClinVar PMID:25741868

Identifier: DOID:0090057
Synonyms: DYT3; Lubag; Lubag Syndrome; Torsion Dystonia-Parkinsonism, Filipino Type; XDP; X-Linked Dystonia-Parkinsonism Syndrome
Parent terms: is a focal dystonia; is a X-linked recessive disease
